mantle zone of CoPD
Mus musculus (genes given as human orthologs), Harmonizome dataset Allen Brain Atlas Adult Mouse Brain Tissue Gene Expression Profiles

Set type: tissue
Association: gene-tissue associations by differential expression of gene across tissues
Measurement: gene expression by in situ hybridization

High expression (586):
MBD3, KIAA0232, SMARCA5, FBXO25, ELP1, FCRL1, ST18, BBS10, DDX41, LYST, NXT2, ZFTA, PHIP, MIB2, DCPS, DCAF13, NSUN7, MARK2, RANBP6, HTR4, CRY1, ELMO2, TTC4, KCNJ11, PDE6C,
KLF13, TRPC6, SREK1, SPDEF, CXXC1, VPS45, IFT20, CTSA, UNC5A, NDUFS4, ZNF566, CDC23, ZFPM2, CHCHD3, WIPF2, RSL1D1, DUSP4, TOLLIP, SIN3B, PLCB2, TRIT1, DIP2C, SPO11, PLCG1, CARMIL1,
ATP6V1F, CRLF1, TST, OR6N1, CCAR1, WIPI1, MTCH1, DNM1, ZCCHC7, SLC4A7, NARF, CERS6, THAP11, UBQLN2, SMARCD1, ZBTB17, RASL10A, WDR26, PAX3, CLP1, ITM2B, LRP6, SLITRK3, KLHL9, DSP,
MED13, RWDD3, ZBTB10, ZNF226, RFX6, UBQLNL, TNF, PDE4DIP, VWA3B, NSF, ZNF512B, SLC25A42, SLC25A34, RNF141, YWHAG, TDO2, KMT2E, MAU2, GPBP1, BPTF, CCNL1, KRT5, VCF1, SHPRH, SEC23IP,
SGSM2, CYP7B1, PCGF6, KDM4C, C19orf18, KRT81, TANC1, NFKB2, HEY1, BABAM2, RPL27, PDS5A, ZNF496, TTC16, DUSP7, LRRTM4, SYS1, UBE2D1, UBXN1, TLCD2, SRRT, NCK1, LZTR1, POLG, MED16,
MED17, RPS14, LINGO2, DIMT1, SERPINF2, CCDC169-SOHLH2, DCTN4, ABCC4, KRTDAP, EPHA7, MIA, GPN1, RAP2B, MYO1H, STK11, MAPK8IP3, PRDM5, SORBS1, ADGB, MFSD1, SAFB2, PITX1, CNNM1, NPRL3, HEBP1,
SF3A3, SNTB2, PIP4K2C, ZMAT2, EHD1, PPP1R11, FDXR, NPR2, SHE, CNOT8, NOP58, TRIM55, RBM28, WDFY1, PCGF5, API5, SERPINI2, RPRD1A, ANXA10, GLIS3, MCM6, INTS6, C4orf46, RIIAD1, IFT122,
ARSJ, RNF114, USH2A, VGLL2, GPD2, SLC25A27, MLYCD, KREMEN1, ZKSCAN1, TTC29, STX5, KLHL22, FSIP1, PRDM2, KBTBD11, DPP7, RBM15, USP53, ACSS1, CCDC51, RAPGEF5, PIGH, SPRY4, DHRS7B, TBC1D22A,
NIPSNAP1, SENP6, DNAJC5B, PLA2G1B, IP6K2, IFT43, SLC16A7, STK32B, CYTH1, PGM2L1, CHORDC1, LDAH, PDCD1LG2, GNG10, FXYD3, CFAP157, HIPK1, RPL17, DALRD3, NOB1, RAB40B, MMD2, HDGFL2, TBC1D20, LRP1B,
COPZ1, TMEM266, CA3, NR2C2AP, KCNJ3, TBX22, SHISA7, CRX, MZT1, FBXW11, PROX1, CHRNA3, CIRSR, PCDHB8, RPL18A, GID4, PELP1, SMOC2, PNKP, NDUFS3, DGKA, ISLR2, HOATZ, EDEM2, FYCO1,
MAP3K2, ZBTB20, NT5E, STX6, RELCH, NADK, NUP214, STPG4, GPR55, SEC11A, KLRB1, RNASE11, NT5C1A, IPPK, PKIA, SPEF2, UBP1, NOL4L, SFI1, COX7A2L, GGA1, YPEL4, VPS13C, PIAS2, SUMO2,
SPACA9, WDR64, SIPA1L2, CLVS2, PPFIA2, ZNF280D, RPS15A, RNF169, RERE, CSDE1, ZC3HAV1, GPC4, UCHL3, TCP11L2, DRD3, DNAH9, SPG21, SERINC4, NUDT13, CDK7, MAS1, FAM220A, EQTN, UBALD1, CFAP141,
ZNF467, MYCBP, NRN1L, TIA1, CBFA2T3, LRFN5, ZNF799, CXCL6, ADGRV1, ST6GALNAC3, REEP2, DSG4, SPAG8, DUS3L, REG1B, FLCN, SLC7A11, OR10A2, SNAPIN, PPRC1, SLC39A11, WWTR1, SSBP1, RPL15, DOT1L,
RBM12B, TBC1D21, ZNF780A, RPL10, DAPK1, TCF12, ST3GAL6, FAM217B, WDR77, CYS1, TNFSF8, PBX2, PPP4R2, EMG1, C2orf81, TTYH3, BMS1, NTNG2, PDAP1, DERL1, DHX32, ENKUR, TSNAX, SPINK8, SHKBP1,
EIF3L, MGA, TNRC6C, PJA2, DPP4, PKIB, GLRX2, NR2C2, RSAD2, PIP4K2A, SNRPA1, MRO, DNAJC9, UBALD2, SHISA9, GREM1, PLOD2, RFC1, TAF1A, EMSY, SLC7A14, PDZD11, TANC2, SIPA1L3, GPR179,
SPSB2, UNC79, CRAMP1, BCLAF3, CPLANE2, DCTN2, MARCHF11, GTSF1, OR10P1, TIAL1, OAZ1, CSF2RA, C10orf53, ANKRD45, TOE1, DNAJA3, TAFA2, FLVCR1, KDM6B, SENP2, MSL2, CGA, SPOCK3, LSG1, IQGAP2,
HNRNPK, RRAS2, ULK4, TRIM11, IL1RAP, NAGLU, RLN1, GPR151, CBR4, MED25, ZNF608, RRP15, SMARCAD1, NADK2, KIF13A, ABHD13, CIITA, CRTC1, PDE3A, SRSF10, FUCA1, JRKL, STX2, PLEKHM3, NUP98,
BCL11B, INHBE, SPTBN1, TMEM17, NLRC5, INMT, KIF9, PPP1R3B, SP1, CCDC12, VPS4B, CTTNBP2NL, XRN1, CDC40, TTLL10, RTCB, SPP2, TDP1, PIGS, EFHC1, HP, PRSS35, TTC13, PRSS45P, MAF1,
CSRP2, ATXN7L2, CLEC1A, DNAJC14, RIN3, FBXO47, MTMR1, CDH9, POP1, CD2, SLC67A1, THNSL2, RNF19A, CFDP1, ABHD17C, SFSWAP, FAF2, SYCP2, FZD6, MAP7D3, SYT14, ANXA2, TRIM32, SYCP1, OSR2,
AGO2, LCT, STXBP6, C2CD5, SYK, CMTM2, TTLL6, MDH1B, ID3, CCL25, MPI, GCDH, ARHGAP12, EME1, MPHOSPH10, RHBDL1, ITGA7, RTF2, CFAP52, SSRP1, SULF1, CD53, CBFB, OLFM4, BCL7A,
MED12L, FHIP1A, GPR34, ARHGAP39, DUSP11, ADGRD1, TNFRSF25, KCTD6, TRAPPC14, MICOS13, CCDC47, PPIL4, GNL1, POLR3B, PLA2G4F, PPIL6, COLEC10, GPS1, PTPDC1, TNFAIP6, MECOM, TRMO, SEC24D, CHM, OR3A3,
SYT7, OPLAH, TMEM200A, LOC100506944, VWF, CLPSL2, ACAP2, PTPRA, RASAL2, GZF1, SUCLG2, CNOT3, DAPP1, PIP5K1A, RPL26, ARID1B, OR51E1, PCMTD2, ERCC6L2, ONECUT1, NTF3, FAM117B, AHCTF1, MTMR12, CACNG8,
RBPMS, INPP5J, MYF5, UTP11, MFSD8, NAA40, C1S, TKTL2, BDH2, SLIT3, B9D1, PSD4, CBLN2, C1QL2, GTPBP1, CYP2C8, PPP1CB, ACOX1, GGT7, MRPL1, SLC39A8, ZNF106, ATL2, MFN2, MRPS9,
TSGA10, SH3GL1, ATP13A1, YWHAE, AGXT2, H2BW2, IFT54, KMT5B, MVP, RALGAPA2, ZNF189

Low expression (482):
IL7, GNMT, ZCCHC4, MSGN1, GSDMA, LCK, BRPF3, TIMD4, OR11L1, TIMM50, ZNF750, ARFIP1, ITGB3, HYAL3, TMEM240, TSSC4, GABRA6, ADGRF2P, S100A5, C14orf180, CRP, CDC34, PROCR, F2, ACADS,
MRPS12, CENPH, CNTD1, RAB2B, FGF6, PTPRT, ARHGEF19, ACSM5, AGRP, IAPP, CIMAP1A, SH3BP5L, TFEC, CLIC5, ST6GALNAC4, TLE6, ZNF691, DNAAF2, PAICS, MUC13, TNN, SLC16A6, GAB2, SDR9C7, UBE2F,
KPLCE, BLM, CDCP2, SPC24, LRIT2, NEK2, CXCL16, UBIAD1, ISX, NIPBL, STN1, NELFE, ANKRD16, NTSR1, WNT4, INHBC, CPXCR1, MEP1A, CREB3L3, JAML, NUAK1, ATP6V1B1, MS4A6A, EZR, ARHGAP25,
TXLNA, DEPP1, HEXD, ABCA6, LSM2, CHD9, EDA2R, B3GNT8, LAD1, CD79B, LIAS, MYH4, ACKR4, CCDC70, TXN, PEX5, NIBAN1, XIRP1, ALDH1L2, LILRB3, CNR2, CFAP20, CCR9, KGD4, PLBD1,
MDC1, KCNV1, TRMT10A, GPT, URB2, AP3S2, SLAMF7, ADM, CENPI, ZNF580, EPB42, EXOC3L4, TGFBR1, ACOT8, BNIP1, NEGR1, VPS72, FAM227B, ODF2L, RAB7B, OS9, PTPN7, TBX15, IL36B, MCRS1,
SLC16A8, LGALS2, F9, GEM, OTOL1, PIGX, MOS, VTA1, AMZ1, DMRT1, APLF, NXPH4, PTGER3, GRIN3B, TTLL12, ADAM2, CPAP, AKAP6, FGF19, ADH7, SPATA22, UBE2Q1, PLET1, LRRC26, NRAS,
POF1B, ANGPT1, UPP2, CCDC54, GBA1, CFAP68, ZBP1, TSSK3, CRYBB1, ENGASE, MEI1, EPO, HELQ, NSUN5, FBLN5, MFNG, NRTN, SELENOT, FBRSL1, ZRANB3, HAO1, DMBX1, KRT7, PARP3, CAPG,
SP8, TOPORS, SYCE2, GALNTL5, EIF2A, ZIC4, TMEM140, S100A9, TMUB1, PIPOX, GGT6, MORC4, TCAIM, JAM2, MSLN, TSGA10IP, PCMTD1, DLX1, IL20RB, CHD1, ZFP82, C12orf42, RNF115, ITGA3, CFAP298,
KLK7, SHISAL2B, BID, TAS2R1, YAP1, CXCR5, L2HGDH, PRKCI, STIL, INO80D, CCDC146, GRHPR, CBX3, CDCA2, MAP3K11, VIL1, COL5A2, NME8, MRPL32, EDAR, ITGB1BP2, FOXP3, MEPE, ATM, DOK5,
DCBLD1, TXK, ZKSCAN8, CD274, SNX8, OTOR, TMEM150B, TAP2, PGD, SDCBP2, DLX2, LDB2, CDH3, PIGM, PAFAH2, PHPT1, SMPD1, ZNF503, ABRA, PROSER1, ACADSB, YEATS2, ELOC, DPEP3, CLEC6A,
OR13A1, TUBGCP4, ZNF420, GCNT1, OSGIN1, MYO1C, CALML5, IGF2BP3, CLDN9, HDLBP, ALPK2, NFIL3, TMC2, NDP, PPCS, PCYT1B, SLC10A7, RND3, SLC28A2, CAMKMT, FGF20, MAP3K13, TEAD4, TM6SF1, NLRP10,
CDYL2, ZNF112, PSMA8, SKIDA1, C3orf38, SCN4A, TBXA2R, DUSP2, ATP12A, UBE2A, ZFP42, ABCD4, DDX27, VPS37B, SLC2A8, BTN1A1, LEO1, KNL1, KCNE2, NPFFR2, FBP2, CAVIN2, SBSN, BAG2, TTLL1,
DCAF10, ZNF511, PRSS56, SCO1, TAF1D, MYO1G, GALNT11, KIAA0513, TASP1, ALLC, TRAF3, SNRNP27, CHCT1, CREM, CTH, TMEM143, TBC1D2, NOG, ART3, EXOSC6, DDIAS, ZG16, TMEM101, SH3TC2, TMEM147,
NQO2, PKP3, RGS11, NAALAD2, FUCA2, ANGPTL1, IMPG2, COL4A4, MPZ, ABCG8, MRPL46, WNT3, KCNK13, LTO1, PLXNA3, DHRS11, LRRIQ1, CCDC14, SPOCK1, CHST6, GINS4, MRGPRE, RUSC2, TMEM215, MTHFD2,
CANT1, GTF2H4, LY96, RAB19, ADAMTS14, ADAMDEC1, PRDX4, VPS37A, MED23, SLC51A, PAX8, CD302, CD8B, DHCR7, UNC119B, TNFRSF8, SMYD1, MBNL2, CEP70, GNG11, LRRC14, PCDHB14, DPH2, TBXAS1, P4HA2,
SIRT5, CRLS1, COL24A1, EMILIN2, TAX1BP1, TRDN, ANXA9, GNAZ, RABL2A, EPS8L3, AVEN, MMP11, CASK, OPRD1, PSMD12, ITSN2, VIP, ADRM1, PCTP, IMPA2, TIPIN, SLC43A1, PCDHB2, CCNE1, SPTLC3,
CD22, COQ10B, LOC81691, ADAM19, EPX, AQP5, XDH, GNA14, SRXN1, CRHR2, TCAF2, GPATCH1, HIP1, RASSF7, MUC5B, PITX3, SFRP1, RIPPLY3, RNF139, KRTCAP2, MICAL3, SRMS, AGBL2, HAPSTR1, FGD3,
PDCL, AGPS, SSR4, TINAG, PCNA, UGT2B10, GPR84, PPIP5K2, PDE11A, TLN2, TERF1, AHSG, ABCC9, JMJD4, CERCAM, FBF1, DPH7, EIF2B4, HPGDS, GASK1A, DET1, POLR3C, POLR2C, ZNF438, BCKDK,
NDUFAF1, VASH2, GPX6, AAMDC, IL17F, CHRM4, RBM15B, CCNB1, ARHGEF16, TLR8, DOCK3, INTS2, RHOD, RFTN2, GFUS, NR1H3, EIF4A3, NT5C, SACK1H, RNPEPL1, CCKBR, DTYMK, LRFN4, MED22, CASP4,
STK31, PRSS16, HILPDA, COX11, LACTB, LOX, ASCC3
